Organism: Gallus gallus
Source: Gene Ontology annotations
Aspect: molecular function
Evidence codes: IEA electronic annotation; IMP mutant phenotype; ISA sequence alignment

Genes annotated directly (2):
- TGFBR2 (transforming growth factor beta receptor 2): enables, ISA PMID:8167376
- AGRN (agrin): enables, IMP PMID:8522611

Genes annotated directly: enables, IEA (6):
CRISPLD2, SPOCK2, SHH, DCN, VIT, EGFLAM

Further genes annotated to more specific terms (79):
AAMP, ADAMTS1, ADAMTS15, ADAMTS5, ADGRG1, ALK, AOC1, APLP2, APOA5, APOB, APP, BMP4, CCN3, CHRD, CLEC3B, COL25A1, COL5A1, COLQ, CTGFL, CYR61, ECM2, EVA1C, FBLN7, FBN1, FGF1,
FGF10, FGF2, FGFR1, FGFR4, FGFRL1, FURIN, GPNMB, HBEGF, HRG, HSD17B12, IMPG1, IMPG2, JCHAIN, LIPH, LIPI, LOC423605, LPL, LRPAP1, LYSMD3, MDK, MSTN, NELL1, NELL2, NOD1, NRTN,
OVALX, PCOLCE2, PCSK6, PDCD5, PGLYRP2, POSTN, PRELP, PTCH1, PTN, PTPRC, PTPRS, Q9PRS8, REG4A, RSPO2, RSPO3, SFRP1, SLIT1, SLIT2, SLIT3, SMOC1, SMOC2, SPP1, TF, THBS1, TNFRSF11B,
VEGFA, WISP1, WISP2, ZNF207

GO term: glycosaminoglycan binding
Binding to a glycan (polysaccharide) containing a substantial proportion of aminomonosaccharide residues.
Identifier: GO:0005539
Parent terms: is a carbohydrate derivative binding
Child terms with annotated genes: heparin binding (74); chondroitin sulfate binding (4); peptidoglycan binding (5); heparan sulfate binding (3)
